# Trk receptor signaling mediated by the MAPK pathway

Organism: Mus musculus
Source: NCI-Nature Pathway Interaction Database, Enrichment Map gene sets
Note: members projected from human orthologs

Genes (33):
- Rap1b (RAS related protein 1b)
- Rit1 (Ras-like without CAAX 1)
- Rap1a (Rap1a member of RAS oncogene family)
- Rps6ka1 (ribosomal protein S6 kinase A1)
- Trpv1 (transient receptor potential cation channel, subfamily V, member 1)
- Kras (Kras proto-oncogene, GTPase)
- Mapk7 (mitogen-activated protein kinase 7)
- Map2k1 (mitogen-activated protein kinase kinase 1)
- Egr1 (early growth response 1)
- Elk1 (ETS transcription factor ELK1)
- Mef2c (myocyte enhancer factor 2C)
- Srf (serum response factor)
- Ehd4 (EH-domain containing 4)
- Raf1 (Raf1 proto-oncogene, serine/threonine kinase)
- Cdk5r1 (cyclin dependent kinase 5, regulatory subunit 1)
- Nras (Nras proto-oncogene, GTPase)
- Ntf3 (neurotrophin 3)
- Map2k6 (mitogen-activated protein kinase kinase 6)
- Braf (B-Raf proto-oncogene, serine/threonine kinase)
- Cdk5 (cyclin dependent kinase 5)
- Prkcd (protein kinase C, delta)
- Map2k5 (mitogen-activated protein kinase kinase 5)
- Map3k2 (mitogen-activated protein kinase kinase kinase 2)
- Hras (Hras proto-oncogene, GTPase)
- Creb1 (cAMP responsive element binding protein 1)
- Rps6ka5 (ribosomal protein S6 kinase A5)
- Mapk1 (mitogen-activated protein kinase 1)
- Rit2 (Ras-like without CAAX 2)
- Map2k3 (mitogen-activated protein kinase kinase 3)
- Mapk14 (mitogen-activated protein kinase 14)
- Mapkapk2 (MAP kinase-activated protein kinase 2)
- Mapk3 (mitogen-activated protein kinase 3)
- Fos (Fos proto-oncogene, AP-1 transcription factor subunit)
